# PMC4547205 F2

Organism: Homo sapiens
Source: Enrichr library PFOCR Pathways 2023
Set type: genes read from a pathway figure of a published paper
Resource: https://pfocr.wikipathways.org/

Genes (9):
- FOXC2 (forkhead box C2)
- HNF4G (hepatocyte nuclear factor 4 gamma)
- INS (insulin)
- INS2
- NRF1 (nuclear respiratory factor 1)
- PPARGC1A (PPARG coactivator 1 alpha)
- PPARGC1B (PPARG coactivator 1 beta)
- SREBF1 (sterol regulatory element binding transcription factor 1)
- TRIB3 (tribbles pseudokinase 3)

Study: PMC4547205
